Gene set: Golgi vesicle transport (GO:0048193)
Species: Danio rerio
Database: FishEnrichr library GO Biological Process GeneRIF
Set type: genes linked to the term through PubMed papers that mention both

Genes (9):
- cep83 (centrosomal protein 83)
- dync1h1 (dynein, cytoplasmic 1, heavy chain 1)
- dzank1 (double zinc ribbon and ankyrin repeat domains 1)
- gbf1 (golgi brefeldin A resistant guanine nucleotide exchange factor 1)
- ninl (ninein-like)
- optn (optineurin)
- stx16 (syntaxin 16)
- trappc11 (trafficking protein particle complex subunit 11)
- vps51 (VPS51 subunit of GARP complex)
